Organism: Mus musculus
Source: miEAA, miRWalk GO mature

microRNAs (5):
- mmu-miR-758-3p
- mmu-miR-425-5p
- mmu-miR-190a-5p
- mmu-miR-9-5p
- mmu-miR-181a-5p

microRNA set: GO0008158 hedgehog receptor activity
